Disease: alopecia-mental retardation syndrome 1
Species: Danio rerio
Database: Alliance of Genome Resources disease annotations
Description: An alopecia-mental retardation syndrome that has material basis in homozygous mutation in the AHSG gene on chromosome 3q27.
Identifier: DOID:0080628
Synonyms: AHSG-RELATED CONDITION; alopecia-intellectual disability syndrome 1; AMR Syndrome; APMR1
Parent terms: is a autosomal recessive disease; is a alopecia-mental retardation syndrome
Evidence codes: IEA electronic annotation

Associated genes (1):
- ahsgb (alpha 2-HS glycoprotein b): implicated via orthology, IEA based on AHSG (Hsa)
